# Beta-grasp domain

Organism: Homo sapiens
Source: Harmonizome dataset InterPro Predicted Protein Domain Annotations
Set type: protein domain
Association: protein-protein domain associations by sequence similarity to domain signatures
Measurement: association by computational motif search

Genes (13):
AOX1, FDX1, FDX2, MOCS2, MRPL39, NDUFS1, OLA1, SDHB, TARS1, TARS2, TARS3, URM1, XDH

Link: https://www.ebi.ac.uk/interpro/entry/IPR012675
